Gene set: non-hodgkin lymphoma
Species: Homo sapiens
Database: Harmonizome dataset DISEASES Text-mining Gene-Disease Association Evidence Scores
Description: A lymphoma that is characterized as any kind of lymphoma except Hodgkin's lymphoma. (Human Disease Ontology, DOID_0060060)
Set type: disease
Association: gene-disease associations from automated text-mining of biomedical literature
Measurement: association by text-mining

Genes (1540):
BCL6, CD4, CD5, SMUG1, ALK, CD19, CD34, CD22, CCND1, CSF3, CARTPT, FCRL4, FUT4, SLC35B2, SUN2, GPR15, NCAM1, PAX5, TNFSF13B, TMEM260, CD79B, CD79A, C14orf93, ZBTB44, CD7,
GALK2, ASRGL1, IRF4, NKAP, BCL7A, CD37, SNAP23, CD70, MALT1, MTOR, BTK, TP53, IL2, HYLS1, PDLIM7, BCR, ATG9B, PRRC2A, BCL3, CIT, GOLGA7, IL2RA, ORC4, SMARCAL1, ARHGAP32,
IL10, HDGFL3, IBTK, GZMB, POU2F2, HLA-C, PKIG, C6orf15, MTHFS, C1RL, NAT1, BCL2L1, SOX11, AKR1A1, SHMT1, CD40, CXCL12, BCL2, CEP250, TNFRSF13C, DUSP2, IVL, CSF2, FGF19, CD38,
TOX2, RMDN2, PAX2, NCF4, IL10RA, MTHFR, SYK, LSP1, AKR1C1, PIF1, ZNF3, CD27, AKR1C3, TNF, FAU, DEFB126, FCRL1, REL, LTA, GPR34, TRIM15, PRF1, RMDN3, CARS1, B2M,
TRIM10, CYBA, OGG1, MDM4, SH2D1A, GRB2, BCL9, ZNF10, TNFRSF8, BCL10, ELOA, TRIM26, B3GNT3, BAX, TIA1, CEPT1, BCL2L11, IFNA1, CXCR5, STAT6, STAT3, FOXP3, HRAS, JTB, BCL7B,
CASP8, NBN, CD44, CD81, ANAPC5, TP63, CASP3, IL6, IL9R, JAK2, PRKAG3, CD247, VIL1, VIM, IARS1, FCGR3A, POU2AF1, WRN, AKT1, CD59, IGLV6-57, CD74, CD68, RUNX1, CTSC,
TRAF3, GPANK1, CD40LG, PTPRC, LCP1, GSTT4, GSTT1, TBL1XR1, ALG1, TFRC, RFXANK, XPO1, SLC19A1, CXCL13, IL13, ZBTB16, DNTT, IL4, MTRR, BIRC5, TNFSF10, RIN3, LCK, CR1, CCR8,
MAEA, GALNT12, GSTP1, TYMS, SULT1A2, MAGEA4, CD320, BIRC3, CCND3, SLC38A5, TNFRSF1B, THEM4, EHD1, TPGS2, AURKB, PIM2, PRKAA2, DUSP22, PTP4A3, XRCC4, MASP2, YARS1, NPM1, ERAS, FLT1,
CD33, ALB, EPB41L3, RPS6, VEGFA, AKAP1, KIR2DL4, MTR, CR2, IL9, TARP, CDKN2A, EZH2, FLT3, ITGAE, SERPINB9, CTDSP2, NFKBIL1, PAG1, BIRC2, CASP9, FPGS, TLE5, IGHV5-51, MYC,
GSTM3, AASS, AICDA, TFDP1, CRP, FGR, XRCC3, HLA-A, BIRC7, ZMYM2, TCL1A, KLRC3, IGH, RNASEH2A, CD52, RAG1, OTX1, H3-3B, H3-3A, CCR7, TNFRSF10D, CXCR4, CTRL, FCGR2A, IGHV3-30,
HSPH1, ZIC3, CD8B, VDR, TNFSF9, ABCB1, NSMF, MPO, CLEC4M, HPGDS, NR1D1, ADAM19, MYBL1, NCOR2, IGHV3-9, SLC23A1, HDAC9, PIGA, TLR6, FANCL, MTAP, ERCC2, TP73, KNTC1, SRC,
RCC1, IGHV1-2, H1-5, SESN2, CYP17A1, IGHV4-39, FOXP1, MSH2, AHR, RIPK3, TRAF1, RXRB, CCL5, GCSAM, FBXW7, GSTM1, ADA, UCHL1, FXYD5, CBS, FSTL3, KCNG1, TAS1R1, CCND2, TIMP1,
MAD2L1, MYD88, TANK, CD47, ZNF410, PEX14, LMO2, B3GAT1, PHYH, ANXA11, MIR223, FXYD3, MMP9, GPC5, IL10RB, DSC1, PDGFRA, TRAF6, MTX1, CADM1, BIN3, HLA-DPB1, RYR3, CXCR3, LIG4,
FGFR4, TRPM4, CDC27, NCF2, WDHD1, FGFR1, ICAM1, PRDM1, CRNN, ITGAL, MSH5, NF1, NEIL1, UBE2N, GNG8, PLS3, CCL17, CXCL9, CD200, THY1, MAG, IGHV3-64, SERPINA9, KIR3DL2, MNDA,
CHL1, ITGA5, CDKN2B, ANXA5, IGHV3-74, CCL27, SKAP1, MAGEC1, NAV3, IGHV4-34, IGHV3-7, SDC1, JAK3, TRAC, CARD11, OAT, FGFR3, IGFL2, HLA-B, HECA, IGLV7-43, ITGA4, PARP1, FASLG, NOTCH1,
CKS1B, MAFB, PTPRJ, MDFI, IL7, ALPP, PCSK5, CTAGE1, TGFB1, CD58, MIB1, SKP1, CCR3, MAF, CD8A, ACP3, TNFAIP3, MDM2, ATM, CXCL10, KLHL42, CLTC, ALPG, MIR17, ALPL,
IL6R, MUM1, H3-7, TPP2, CDKN1B, TNFSF8, CCL22, NKG7, PNP, CCL3, LYN, IL15, DAP, IL11, MIR93, GTSF1, GNA13, CDKN1A, MAGEA1, MAPRE2, MBNL1, HSP90AA1, JUND, CD69, KMT2B,
ITK, MAP3K14, NFKBIA, ID3, NOTCH2, CCL26, BCL11A, VPREB3, EIF4EBP1, NCR1, GPATCH4, LGALS1, LYZ, AHI1, PNMA6A, DKK1, ZNF185, PPEF1, HDAC1, RB1, CCR5, CD24, STAT5A, CCR6, XIAP,
CD86, CCT6B, FGF2, FSCN1, NOTCH2NLA, RBPJ, STAT2, ZNF347, CD1A, BATF, CDK4, IRF6, DLEU1, MIR21, COLQ, HDAC3, LGTN, BCL7C, PLA2G4D, IL1A, ZNF292, NBEA, TMEM209, INA, ELK3,
FMO4, TMEM51, OCIAD1, RHOF, SCAF4, TRIP13, SATB1, F8, HDAC6, ITGAM, LRP12, BACH2, ADAM3A, FAS, JUN, LAX1, SLFN12, DHFR, MAGEA12, DAPK1, DNM3, FOXP4, CCL21, CYLC2, ICAM3,
MKI67, SCARB2, FADD, AGO2, TLR9, SIGLEC10, S100A9, ZC3HC1, CD36, IGKV3-15, ABL1, ZCCHC7, CD9, DNMT3B, NKIRAS2, LAMP3, IL1B, TOX, TUB, MIP, CCNH, MEGF9, SSX1, ANG, MSC,
COPG2, STAT1, SCAPER, LUZP4, MAGEA3, DEFA3, ZBTB20, RANGAP1, NUP153, HDAC11, STAT4, SCARB1, DMBT1, BGLAP, SPEN, AKAP11, RELB, HELLS, SLAMF1, CCDC112, TENT5C, XBP1, BRD4, GLIS2, SMARCAD1,
SELE, PIDD1, CDK7, IGHA1, PSMD3, ATG13, IGHD3-10, AMOTL1, TRAF5, NXPE2, HDAC2, FN1, DUX4L4, DUX4L9, FBXO11, TPM3, IL31, IFNA2, RCBTB2, TSPAN33, DTX1, IRAG2, PRG2, PSME2, GNG11,
SIRPB1, IGKV1D-42, STAT5B, CD80, BOK, VWF, TPM4, KIR2DL1, RBM15, FCER2, CD55, CTAG2, GPR137B, SALL3, CD209, RPS6KB1, IGF1, PCDH9, CDKN2C, GZMA, NPRL3, JUNB, IGKV1-39, PCNA, NSMCE2,
SCGB1D1, P4HA3, STK24, STX1B, C1QBP, EIF3G, KPNA3, ADAMTS2, SMAD1, ZNF195, CD160, FSCN3, CELSR1, NLRP4, ATIC, S100A5, NXPE4, ETS1, CDR2, OTUD7B, SPACA3, NFKB2, TSGA10, FSCN2, CDK6,
TMPO, SLC5A7, TNFSF11, EFNA5, NUMBL, IL32, MEF2D, PCDHA2, MED26, CLLU1, PASD1, ATP1B2, TRADD, CAMK1, LCP2, NAB2, RAB10, CDO1, ZHX2, CIITA, HLA-G, EML4, BIK, CCHCR1, HLA-DMB,
CD83, TFG, EEF2, IL16, CCR1, MIR27B, SELL, RNF213, C20orf144, KRAS, MICA, CCL18, NRAS, MTX3, RIPK1, ARID1A, EP300, MKNK2, SLC3A2, ANGPT4, SSX4, SSX4B, JAK1, PTEN, POLM,
BCL2L10, UNC13B, TCF3, SCPEP1, CCDC68, ZNF385B, MIR146A, HACE1, PGM3, MICB, ROR1, PBK, GBP5, KLRK1, MLF1, MYB, SKP2, PSMB10, DTX3L, CDK1, GAGE12G, MIR3187, ICAM2, FOXG1, YY1,
XRCC6, BAGE2, RGS13, PTPN6, CCNB3, CD164, SSX5, PANX2, ZC3H12D, KITLG, SAMSN1, MOB3A, PARP9, PLCG1, NUMB, USHBP1, MOB3B, PICALM, ENC1, PSMC1, F10, P3H4, BCL2A1, CD163, TBX21,
SPIB, IFT57, CLDN6, CDK2, TWIST1, E2F2, TMEM39B, ASB13, TNFRSF1A, JCHAIN, MIRLET7D, LPXN, CCL20, MIA2, SRPX, CLPTM1L, PRAME, MLANA, TNFRSF17, DUT, JADE3, BLNK, HSP90AB1, SEMG1, ZNF280A,
DUSP5, IRF7, IFI35, FMOD, SETMAR, EIF4E, PDCD10, SPAG9, ESYT1, IGKC, SGPL1, CFAP90, SPA17, DLEU2L, RIGI, SF3B4, PIK3IP1, PRPF40B, FAT4, MAGEA10, CGRRF1, NAT8, TNFRSF11B, CDKL3, LTV1,
NOMO1, CD72, SND1, SPI1, RPL22, CBFA2T3, APC2, MGMT, SREK1, TUBGCP3, RAD23B, GPT, IGHV1-69, RAB11B, CHEK1, RAB13, RAB3IL1, LEF1, SEL1L3, SORCS3, PMAIP1, RPS3, TRIM56, RAG2, SOX12,
RBL2, DERL2, GAGE12F, IGHV3-21, MCC, CSNK1G3, PAFAH1B2, LYL1, ETV7, ANGPT2, CDC7, RABGGTB, BMI1, P4HA1, GYPA, CD274, FHIT, LGALS7, CANX, MORC4, KDSR, P3H2, ODF2, NT5E, AJAP1,
DDX56, SELENOW, CCL11, UBP1, ITPR2, MIR96, DDX6, MIR203A, XCR1, MCM2, NUDC, NODAL, CALU, SURF6, CNOT8, CCNK, TRRAP, PRP4K, NUAK1, TNFRSF9, MTMR11, IGHV1-8, STAB1, TBC1D9, CRYBG1,
LTK, TLK1, GMCL1, PIK3R1, IRF3, MS4A1, TMEM132D, CHST7, FCRL5, STK17B, MAN1A2, GATA3, BMPER, PDE4B, MIR26B, KLRC1, LGALS3, MLLT1, TPX2, IKZF1, ANGPT1, USP34, SCYL1, NFKBIZ, BRD2,
ZBTB7B, IL22RA1, KLRD1, TLR8, SPO11, CD46, PDE7B, IGKV3-20, IRF5, CSAG1, IDH1, ACSF3, MYCL, NGFR, PPP1R14A, RAB2A, IL12RB2, MYCBP2, IFNB1, S100A7, ATL3, ANXA1, LNX2, S100P, SIRPA,
IRF2, SYCP1, IKZF2, BRI3, MAGEA9B, MAGEA9, IFNE, NBPF8, VCAM1, CHKA, NDUFA12, CCDC50, ING2, RGCC, FOS, DICER1, PRKDC, ZEB1, ICOS, SPP1, ABCA6, ATL2, CSPG5, EIF3H, MAP3K12,
LONP1, GPRC5D, CDK9, SPINK2, GPX7, DTX3, SERPINI2, TNFAIP2, IL5, ARHGAP29, IL21, ING1, PDPN, PIP5K1B, BAG4, PHLPP2, MSN, HK2, MET, CEACAM3, CXCR1, PRKCA, RNF31, BMS1, KLRC4,
CEBPB, SRP9P1, SRP9, SLC25A23, PARP14, IGLV3-19, VMAC, RASA4, SLC29A1, CREB1, ZNF217, PAAF1, FCRLA, CTLA4, PPID, CRBN, CNRIP1, LY9, TNR, TEK, HNRNPD, PDIA6, COMMD1, CDKN3, PLK1,
TNIP1, LEMD1, MIR100, BIN1, TPK1, GMNN, FMNL3, NECTIN2, CREBBP, CAPRIN2, ENPP3, RPLP2, SETX, ITIH3, RAD51C, KAT2A, TMOD1, DDX43, ATP1A1-AS1, MAP4K5, DUSP16, UNK, TUBB2B, OAF, COG8,
POLE2, TET2, CKAP2, NELL2, IL22, ERVW-1, GLI1, IFNGR2, STK4, PPP4C, FEM1B, LRRC4C, KCNK12, DLL1, NCOA2, B3GALNT1, JAM3, DACH1, PRG1, IL21R, P4HA2, EIF4E3, PAK5, MAZ, HOXA3,
MRC2, CUL1, CKS2, LPP, CNTN3, NPM3, DROSHA, CXXC4, CDC42BPB, CYTH1, ZDHHC14, SOX4, BATF3, RASGRP1, PRKD3, IER3, TBCB, PLK4, COLEC10, RICTOR, NFKB1, SWAP70, PTHLH, AGAP2, MIRLET7E,
SFRP2, EGLN1, STX1A, CNR1, TLX1, MCM7, MIR187, PLXNA1, BIRC8, PGLS, MAPK10, RAB33A, RFX1, TRIM27, FMNL2, ENPP1, PRKCQ, SPRR1A, CSNK2A1, BYSL, PCTP, SSBP1, PAPSS1, RAB40AL, ONECUT2,
YBX1, SOCS3, BACH1, PTPN3, PDCD1, JPT2, RNASET2, DDX11L8, DDX11, TF, CCNB1, FMNL1, IDO1, PLVAP, NID2, NKX1-1, PRX, H2AX, GZMM, CAV2, DNA2, INSR, DCAF6, HELT, TERF1,
CHST2, HIVEP2, HSPA4, ACTB, FYN, TFPI, ADGRL4, RPL34, ACP2, SLC6A4, BNIP3, NFKBIB, ATR, PKN1, RNF115, TAAR1, CNST, IK, NOP56, OSM, WT1, SERPING1, STMN1, CYP2B6, RANBP1,
SMARCA4, VAV1, NSD2, DAAM2, AKTIP, IFNA21, HSPD1, MAPK14, MLC1, HSPA5, PTPRG, LRPAP1, EBI3, PLXND1, ACTG1, AIFM1, ING3, SYCP3, SERPINA4, KRT16, CD1C, DUX4L8, ITGB1, TNFRSF14, IL1RN,
KLB, MDC1, H4C3, H4C2, H4C1, H4C6, H4C5, H4C4, H4C12, H4C11, H4C9, H4C8, H4C15, H4C14, MLH1, MXD4, HDAC4, CEACAM8, IFNA17, AKAP17A, IL17F, TSHB, CDC25B, ERN1, MKNK1,
APCS, AGK, MAX, NFATC1, FTL, AURKA, FTH1, IRAK1, IL17A, CDC25A, CLCN6, DFFB, IL3, IL4R, GAGE1, EPHA7, CA14, MTUS1, MAML1, ASPN, OSTC, SLC29A2, RFC1, MAD1L1, RAD51AP1,
WIPF3, WNT3, LTB, CDC14A, NEDD4L, CCNG1, MARCKS, CERS6, GML, ZFP64, NGDN, KIF11, HOXD8, SMARCC2, CCR4, CENPF, ACOT7, MYBL2, EIF4EBP2, HHEX, MAPK11, BMP6, FOXR1, ARID3A, TFDP2,
HCK, AOC3, BCAM, SAFB, TNK1, LITAF, ZMYND10, NEBL, UCHL5, CAVIN3, RHOB, ITSN1, PSMA5, H1-3, CRTC1, TUBA1C, C1QA, NEK2, G0S2, PTPN1, IFI30, TUBA1B, FBXO5, EBP, CD96,
MXD1, CD226, DPP8, NPW, CDC42EP5, DDB1, CRADD, MYEOV, ZAP70, ENO2, DOCK5, DOCK2, MAP3K8, NTS, PTPRB, MAML2, XCL1, OR5K2, PGM1, SUZ12, CXCL6, CSN2, RELA, OFD1, SIK2,
PCLO, OPTC, UBE2I, RALGDS, COL3A1, PRELP, CPEB1, CCDC27, ENG, GLI2, USH2A, CLEC2A, CT45A1, SMAD5, AQP1, AKAP12, ZBTB48, GRIK4, HIP1R, BMPR1A, APOBEC3B, RBP2, ABHD14A, PAK1, SIN3A,
HAS1, CD207, KPNA2, LY6E, COL18A1, CASP14, ITPR3, FAF1, UBR5, H4C13, KPNA1, POT1, H4C16, ERAP2, RFXAP, CNTFR, MAP4K1, NFKBIE, FOXM1, CCNT1, ENTPD1, PLOD2, THUMPD1, CD244, CDSN,
HIF3A, ESPN, TFEC, TIMD4, ID2, PTPRK, PIM1, ANPEP, FABP5, ATG3, DPAGT1, STK26, EMC3, DIAPH2, CD1B, TAPBP, VEGFC, SNED1, DIRAS3, EXOC2, PTPN11, ZNF365, STN1, ATF6, HOXC6,
ZNF266, PORCN, SELPLG, RXRG, PI3, PRKACB, GNPDA1, DNM2, GPRC5A, DOK1, CD200R1, TEAD2, MGAT5, TINF2, CRABP2, FTCD, TAL1, H1-1, NUCLEOLIN, KLF9, IMMT, USP14, MTA3, P2RY8, LPO,
ZFYVE9, HNRNPL, SSB, HLA-DRB1, P4HB, SOST, CISH, CHEK2, BCL11B, HSPE1, GAPDH, GNLY, SMG1, RBCK1, PPP2R1B, CD48, DVL3, RALB, PLAC1, CFD, BORA, SERPINF1, HIC1, CACNB4, PTN,
VSIG4, MIR145, CXCR6, MST1R, MIXL1, RAP2A, CLEC12A, TOP1, CNOT1, CSK, TMBIM6, GADD45G, CENPC, MARK2, BUB3, RPA2, BTRC, NDN, MAP6, CLC, THBS4, H1-2, GLI3, ITPR1, MBTPS1,
BIRC6, BUB1B, CCNE1, FZD10, NFATC3, IGF2BP3, NR2F1, NKD1, CFLAR, TACC1, VAV2, NR2F6, PTER, MUC1, PPBP, GUSB, IDH2, TREH, RRM2, MCM6, SFRP5, NHERF2, AK5, SET, RGS1,
CDK5R1, KRT75, TRAF2, ATP5F1B, WNT6, BCOR, TNFAIP8, MTO1, CD1D, GNAI2, DAAM1, PREB, SUMO1, PLK3, OAS1, HLA-E, C1S, MIR98, RIOX2, MADCAM1, CRTC2, CNTN6, IKBKB, DAB2, TCHH,
DIABLO, ITGAD, HRK, SERPINA1, DIAPH1, FAM3C, KLF10, GPR162, NELL1, BST2, IMPDH2, RAP1A, FBL, UBA1, RBSN, SP1, TNFRSF10C, DAXX, GZMH, TAGLN2, MPZ, IRAK4, TEN1, ETV6, NFAT5,
KMT2A, LY75, CCNE2, HBG2, ALDOC, LMNB1, CDKN1C, POLR2A, NME2, TRIB1, PRMT5, MTDH, PPIB, EGLN3, PARP15, G6PD, GPER1, PRKN, LDHC, TUBGCP4, STIL, MMAB, MIR222, SEPTIN1, ME3,
EIF4B, GSTA1, CCAR2, RAP1B, CASP10, IL7R, KIR2DL2, CHMP2A, LRP1B, MARK3, HP, UBC, CDAN1, GIMAP5, DUX4L6
